Human enterovirus 71 (strain BRCR): curated Gene Ontology annotations
Source: UniProt-GOA
Evidence codes: EXP inferred from experiment; IDA direct assay; ISS sequence or structural similarity

cysteine-type endopeptidase activity (molecular function, GO:0004197)
- Q66478 (Genome polyprotein): enables, IDA (has input UniProtKB:Q9C000; part of obsolete positive regulation by symbiont of host inflammatory response) PMID:33410748; enables, IDA (has input UniProtKB:P57764; part of symbiont-mediated suppression of host programmed cell death) PMID:28679757

ribonucleoside triphosphate phosphatase activity (molecular function, GO:0017111)
- Q66478: enables, ISS

negative regulation of cytoplasmic stress granule assembly (biological process, GO:0062030)
- Q66478: involved in, IDA PMID:30006004

positive stranded viral RNA replication (biological process, GO:0039690)
- Q66478: involved in, ISS

symbiont-mediated activation of host autophagy (biological process, GO:0039520)
- Q66478: involved in, ISS

symbiont-mediated suppression of host mRNA export from nucleus (biological process, GO:0039522)
- Q66478: involved in, ISS

symbiont-mediated suppression of host programmed cell death (biological process, GO:0052041)
- Q66478: involved in, IDA PMID:28679757

symbiont-mediated suppression of host translation initiation (biological process, GO:0039606)
- Q66478: involved in, ISS

host cell cytoplasm (cellular component, GO:0030430)
- Q66478: located in, IDA PMID:30006004; located in, EXP PMID:27847364; located in, EXP PMID:30006004

host cell cytoplasmic vesicle membrane (cellular component, GO:0044162)
- Q66478: located in, EXP PMID:27558414; located in, EXP PMID:30006004
- P0DTB4 (ORF2p protein): located in, EXP PMID:31492846

host cell nucleus (cellular component, GO:0042025)
- Q66478: located in, IDA PMID:30006004; located in, EXP PMID:34930370; located in, ISS
